essential tremor 4
Rattus norvegicus, Alliance of Genome Resources disease annotations

An essential tremor that has material basis in heterozygous mutation in FUS on chromosome 16p11.2.

Identifier: DOID:0111431
Synonyms: ETM4; hereditary essential tremor 4
Parent terms: is a autosomal dominant disease; is a essential tremor
Evidence codes: IEA electronic annotation

Associated genes (2):
- Fusl1 (Fus RNA binding protein like 1): implicated via orthology, IEA based on FUS (Hsa)
- Fus (Fus RNA binding protein): implicated via orthology, IEA based on FUS (Hsa)
